Lsm2-8 complex
Homo sapiens, Gene Ontology annotations

A heteroheptameric, nuclear protein complex composed of Lsm2, Lsm3, Lsm4, Lsm5, Lsm6, Lsm7, and Lsm8, or orthologs thereof, that selectively binds to snRNAs, in particular U6 or U6atac snRNAs, and also to unspliced transcripts localized within the nucleus.

Identifier: GO:0120115
Parent terms: is a Sm-like protein family complex
Aspect: cellular component
Evidence codes: IBA biological aspect of ancestor; IDA direct assay; IEA electronic annotation; NAS non-traceable author statement

Genes annotated directly (7):
- LSM8 (LSM8 homolog, U6 small nuclear RNA associated): part of, IDA PMID:10523320; NAS PMID:19628699
- LSM2 (LSM2 homolog, U6 small nuclear RNA and mRNA degradation associated): part of, IDA PMID:10523320; NAS PMID:19628699
- LSM3 (LSM3 homolog, U6 small nuclear RNA and mRNA degradation associated): part of, IDA PMID:10523320; NAS PMID:19628699; IEA
- LSM7 (LSM7 homolog, U6 small nuclear RNA and mRNA degradation associated): part of, IDA PMID:10523320; NAS PMID:19628699
- LSM5 (LSM5 homolog, U6 small nuclear RNA and mRNA degradation associated): part of, IDA PMID:10523320; NAS PMID:19628699; IBA
- LSM6 (LSM6 homolog, U6 small nuclear RNA and mRNA degradation associated): part of, IDA PMID:10523320; NAS PMID:19628699; IEA
- LSM4 (LSM4 homolog, U6 small nuclear RNA and mRNA degradation associated): part of, IDA PMID:10523320; NAS PMID:19628699
